Organism: Danio rerio
Source: ZFIN single-gene phenotypes, by affected structure or process
Aspect: zebrafish anatomy

Genes whose perturbation gives this phenotype (2):
- ihha (Indian hedgehog signaling molecule a): (hypoplastic) AB + MO1-ihha ZDB-PUB-090511-18; (hypoplastic) AB + MO1-ihha + MO4-tp53 ZDB-PUB-090511-18
- slc25a17 (solute carrier family 25 member 17): (epithelium decreased amount) WT + MO2-slc25a17 ZDB-PUB-190613-5; (mesothelial cell decreased amount) WT + MO2-slc25a17 ZDB-PUB-190613-5; (mesenchyme decreased amount) WT + MO2-slc25a17 ZDB-PUB-190613-5; 1 more

Phenotype: swim bladder bud
Embryonic structure that forms from the anterior gut epithelium at the level of the second somite that then matures to form the swim bladder.
Identifier: ZFA:0005335
Parent terms: is a anatomical entity; is a embryonic structure
